# Meier-Gorlin syndrome 9

Organism: Caenorhabditis elegans
Source: Alliance of Genome Resources disease annotations
Evidence codes: IEA electronic annotation

A Meier-Gorlin syndrome that is characterized by short stature, microtia, and patellar hypoplasia or absence and that has material basis in homozygous or compound heterozygous mutation in the GINS3 gene on chromosome 16q21.

Associated genes (1):
- psf-3 (DNA replication complex GINS protein PSF3): implicated via orthology, IEA based on GINS3 (Hsa)

Identifier: DOID:0051069
Synonyms: MGORS9
Parent terms: is a autosomal recessive disease; is a Meier-Gorlin syndrome
